Relations of Saccharomyces cerevisiae YKT6 in curated interaction databases, through Pathway Commons

YKT6 interacts with ADH1 (IntAct) [PMID 16429126]; ARF1 (BioGRID) [PMID 17522384]; BET1 (BioGRID) [PMID 10591633, 11251068, 11994317, 21987636]; CDC6 (IntAct) [PMID 16429126]; COG3 (IntAct/BioGRID) [PMID 12011112]; NAB2 (BioGRID) [PMID 19840948]; SLF1 (BioGRID) [PMID 22271760]; SRP54 (BioGRID) [PMID 21765803]; USE1 (IntAct/BioGRID) [PMID 12893879, 16429126]; VPS16 (BioGRID) [PMID 21613544]; VPS41 (BioGRID) [PMID 10725336, 21613544, 25564619]; VPS45 (IntAct/BioGRID) [PMID 11805826, 16429126].